Organism: Homo sapiens
Source: Orphanet rare diseases and associated genes

Associated genes (1):
- SMC1A (structural maintenance of chromosomes 1A): disease-causing germline mutation(s), PMID:26752331

Disease: Intellectual disability-small hands and feet-drug-resistant epilepsy syndrome
Identifier: ORPHA:708203
Parent terms: is a Multiple congenital anomalies/dysmorphic syndrome-intellectual disability; is a Monogenic disease with epilepsy; is a Genetic multiple congenital anomalies/dysmorphic syndrome-intellectual disability
